Set: female germ-line cyst encapsulation (GO:0048139)
Species: Drosophila melanogaster
Database: FlyEnrichr library GO Biological Process 2018
Set type: genes annotated to a Gene Ontology biological process

Genes (13):
Scm Sce slmb N Nost Ppcs Egfr Cip4 Src64B ph-p Mettl3 shg cher
